Relations of Homo sapiens IGLC2 in curated interaction databases, through Pathway Commons

IGLC2 interacts with AGPAT1 (BioGRID) [PMID 33961781]; C1QBP (IntAct) [PMID 28565870]; CCR1 (BioGRID) [PMID 33961781]; CIR1 (BioGRID) [PMID 33961781]; CLCN2 (BioGRID) [PMID 33961781]; CSAG1 (IntAct) [PMID 32761762]; CSAG2 (IntAct) [PMID 32761762]; CSAG3 (IntAct) [PMID 32761762]; DDX24 (BioGRID) [PMID 35864588]; DDX31 (IntAct/BioGRID) [PMID 28514442, 33961781]; DLX1 (BioGRID) [PMID 33961781]; EBF2 (BioGRID) [PMID 33961781]; ENG (IntAct/BioGRID) [PMID 31540324]; FANCD2 (BioGRID) [PMID 31180492]; FNDC5 (BioGRID) [PMID 33961781]; GJB5 (BioGRID) [PMID 33961781]; GNG8 (BioGRID) [PMID 33961781]; GOT1 (BioGRID) [PMID 33961781]; HSPA8 (BioGRID) [PMID 32687490]; IGLL5 (IntAct/BioGRID) [PMID 28514442]; KLK10 (BioGRID) [PMID 33961781]; KPNA4 (IntAct) [PMID 22810585]; LUCAT1 (BioGRID) [PMID 30690837]; MBNL1 (BioGRID) [PMID 33961781]; NFKB1 (IntAct) [PMID 25609649].
IGLC2 interacts with NINL (BioGRID) [PMID 26485645]; PINK1 (BioGRID) [PMID 33961781]; PPP2R2B (BioGRID) [PMID 33961781]; PRKX (BioGRID) [PMID 33961781]; RHBDD1 (BioGRID) [PMID 33961781]; RNF32 (BioGRID) [PMID 33961781]; SCGB1D1 (BioGRID) [PMID 33961781]; SMIM8 (BioGRID) [PMID 33961781]; SNX27 (IntAct/BioGRID) [PMID 28514442]; STX17 (BioGRID) [PMID 33961781]; TIMM10 (BioGRID) [PMID 33961781]; TMEM176B (BioGRID) [PMID 33961781]; TNIP1 (BioGRID) [PMID 36898370].
IGLC2 is in a complex with IGHA1 (IntAct) [PMID 14681455, 20176268]; IGHA2 (IntAct) [PMID 14681455, 20176268]; IGHD (IntAct) [PMID 14681455, 20176268]; IGHE (IntAct) [PMID 14681455, 20176268]; IGHG1 (IntAct) [PMID 14681455, 20176268, 22839360]; IGHG2 (IntAct) [PMID 14681455, 20176268]; IGHG3 (IntAct) [PMID 14681455, 20176268]; IGHG4 (IntAct) [PMID 14681455, 20176268]; IGHM (IntAct) [PMID 14681455, 20176268].